Organism: Mus musculus
Source: miEAA, GO Annotations indirect mature

microRNAs (12):
mmu-miR-452-3p mmu-miR-466d-5p mmu-miR-466h-5p mmu-miR-466i-5p mmu-miR-466j mmu-miR-466k mmu-miR-466l-5p mmu-miR-466m-5p mmu-miR-466n-5p mmu-miR-5104 mmu-miR-669m-5p mmu-miR-871-5p

microRNA set: telomeric G-quadruplex DNA binding (GO:0061849)
